# cell junction maintenance (GO:0034331)

Organism: Drosophila melanogaster
Source: FlyEnrichr library GO Biological Process 2018
Set type: genes annotated to a Gene Ontology biological process

Genes (12):
bark, Csk, jar, p120ctn, Patj, Rab11, Rac1, Rac2, Rho1, RhoGAP5A, rl, shi
